# HP_UNILATERAL_RENAL_AGENESIS

Organism: Homo sapiens
Source: MSigDB 2026.2.Hs, Human Phenotype Ontology

Unilateral renal agenesis. A unilateral form of agenesis of the kidney. [https://orcid.org/0000-0002-0736-9199]

Members (110):
ADGRG2 ALDH18A1 ALKBH8 ANKLE2 ANKRD17 ANOS1 ASPM ASXL2 ATN1 CACHD1 CDC42 CDK5RAP2 CDK6 CENPE CEP135 CEP152 CFTR CIT COG6 COPB2 CPAP CRELD1 CTU2 DHCR7 DSTYK
DYRK1A ELN ERCC6 ERCC8 EYA1 FAAP100 FANCL FBLN5 FREM1 FREM2 GATA3 GDF6 GLI3 GNB2 H4C9 HNF1B HS2ST1 IDH1 KCTD1 KDM2B KDM6A KDM6B KIF14 KMT2D KNL1
KNSTRN KYNU LMBRD1 MBTPS2 MCM7 MCPH1 MED16 METTL5 MFSD2A NADSYN1 NCAPD3 NR6A1 NSDHL NUP37 PALB2 PBX1 PDCD6IP PHC1 PIK3CD POR PPFIBP1 PPP2R1A PPP2R3C PRKAR1A PROKR2
PSKH1 PTPN11 PUF60 PYCR2 RAP1B RCC1 ROBO1 RPL26 RTTN SARS1 SASS6 SCAF4 SF3B4 SIX1 SIX5 SON STIL STS TAF13 TBX1 TBXT THOC6 TMCO1 TMEM67 TNXB
TRAPPC10 TRAPPC14 TRPV6 TXNL4A WARS1 WBP11 WDR62 WDR83OS WNT4 XRCC4

Exact source: HP:0000122
